proton-transporting ATP synthase complex assembly
Sus scrofa, Gene Ontology annotations

The aggregation, arrangement and bonding together of a proton-transporting ATP synthase (also known as F-type ATPase), a two-sector ATPase found in the inner membrane of mitochondria and chloroplasts, and in bacterial plasma membranes.

Identifier: GO:0043461
Synonyms: F-type ATPase complex assembly
Parent terms: is a proton-transporting two-sector ATPase complex assembly
Child terms with annotated genes: mitochondrial proton-transporting ATP synthase complex assembly (7)
Aspect: biological process
Evidence codes: IEA electronic annotation

Genes annotated directly (1):
- ATPAF2 (ATP synthase mitochondrial F1 complex assembly factor 2): involved in, IEA

Further genes annotated to more specific terms (6):
- ATP23 (ATP23 metallopeptidase and ATP synthase assembly factor homolog)
- FMC1 (formation of mitochondrial complex V assembly factor 1 homolog)
- TMEM242 (transmembrane protein 242)
- OXA1L (OXA1L mitochondrial inner membrane protein)
- ATP5F1D (ATP synthase F1 subunit delta)
- TMEM70 (transmembrane protein 70)
